Organism: Homo sapiens
Source: Enrichr library Rummagene transcription factors
Set type: gene sets mined from supplementary tables of open-access papers
Resource: https://rummagene.com/

Genes (35):
- ACSL3 (acyl-CoA synthetase long chain family member 3)
- AFF4 (ALF transcription elongation factor 4)
- ARMC9 (armadillo repeat containing 9)
- ASAP2 (ArfGAP with SH3 domain, ankyrin repeat and PH domain 2)
- BCLAF1 (BCL2 associated transcription factor 1)
- BTBD10 (BTB domain containing 10)
- CAMSAP2 (calmodulin regulated spectrin associated protein family member 2)
- CHD4 (chromodomain helicase DNA binding protein 4)
- COX20 (cytochrome c oxidase assembly factor COX20)
- CREB1 (cAMP responsive element binding protein 1)
- CYLD (CYLD lysine 63 deubiquitinase)
- DLC1 (DLC1 Rho GTPase activating protein)
- FBXO11 (F-box protein 11)
- FEM1C (fem-1 homolog C)
- FOXP1 (forkhead box P1)
- JMJD1C (jumonji domain containing 1C)
- KDM5C (lysine demethylase 5C)
- KIRREL1 (kirre like nephrin family adhesion molecule 1)
- MTHFD1L (methylenetetrahydrofolate dehydrogenase (NADP+ dependent) 1 like)
- NARS1 (asparaginyl-tRNA synthetase 1)
- NDFIP2 (Nedd4 family interacting protein 2)
- NR3C1 (nuclear receptor subfamily 3 group C member 1)
- NUB1 (negative regulator of ubiquitin like proteins 1)
- OSMR (oncostatin M receptor)
- PANK2 (pantothenate kinase 2)
- PPP1R15B (protein phosphatase 1 regulatory subunit 15B)
- SLC16A7 (solute carrier family 16 member 7)
- SMAD2 (SMAD family member 2)
- SPG11 (SPG11 vesicle trafficking associated, spatacsin)
- TAOK3 (TAO kinase 3)
- UHRF2 (ubiquitin like with PHD and ring finger domains 2)
- UTP25 (UTP25 small subunit processome component)
- VPS37A (VPS37A subunit of ESCRT-I)
- ZCCHC14 (zinc finger CCHC-type containing 14)
- ZFAND3 (zinc finger AN1-type containing 3)

Set: PMC10359315-41598 2023 37732 MOESM1 ESM.pdf-1-ZNF770 ZNF770
Study: PMC10359315
